Organism: Homo sapiens
Source: Enrichr library Cancer Cell Line Encyclopedia
Set type: genes highly expressed in a cancer cell line relative to other lines
Resource: https://portals.broadinstitute.org/ccle/home

Genes (108):
- PTPRH (protein tyrosine phosphatase receptor type H)
- WDR44 (WD repeat domain 44)
- ADAMTSL3 (ADAMTS like 3)
- LGALS2 (galectin 2)
- SLC5A3 (solute carrier family 5 member 3)
- SCARA5 (scavenger receptor class A member 5)
- ULBP1 (UL16 binding protein 1)
- LOC284080
- LOC285419
- ITGB4 (integrin subunit beta 4)
- IL20RB (interleukin 20 receptor subunit beta)
- CDHR2 (cadherin related family member 2)
- FIGN (fidgetin, microtubule severing factor)
- LINC00113 (long independently transcribed non-coding RNA 113)
- LOC645355
- PON3 (paraoxonase 3)
- MIA2 (MIA SH3 domain ER export factor 2)
- HNF4G (hepatocyte nuclear factor 4 gamma)
- ZSWIM5 (zinc finger SWIM-type containing 5)
- LOC100272228
- SGK2 (serum/glucocorticoid regulated kinase 2)
- NEURL3 (neuralized E3 ubiquitin protein ligase 3)
- RPE65 (retinoid isomerohydrolase RPE65)
- MMRN2 (multimerin 2)
- HKDC1 (hexokinase domain containing 1)
- TMEM151A (transmembrane protein 151A)
- RPL13P5 (ribosomal protein L13 pseudogene 5)
- C5 (complement C5)
- ZNF341 (zinc finger protein 341)
- TMEM106B (transmembrane protein 106B)
- UPK3B (uroplakin 3B)
- TMED6 (transmembrane p24 trafficking protein 6)
- BDNF-AS (BDNF antisense RNA)
- AGBL2 (AGBL carboxypeptidase 2)
- CHST9 (carbohydrate sulfotransferase 9)
- ELOB (elongin B)
- SYCN (syncollin)
- PLA2R1 (phospholipase A2 receptor 1)
- NR5A2 (nuclear receptor subfamily 5 group A member 2)
- LOC100506713
- B3GAT3 (beta-1,3-glucuronyltransferase 3)
- SLC22A3 (solute carrier family 22 member 3)
- SLC15A1 (solute carrier family 15 member 1)
- SMPX (small muscle protein X-linked)
- IGFBP1 (insulin like growth factor binding protein 1)
- RARRES1 (retinoic acid receptor responder 1)
- SMIM5 (small integral membrane protein 5)
- SLC16A5 (solute carrier family 16 member 5)
- ARHGEF26 (Rho guanine nucleotide exchange factor 26)
- ADGRG2 (adhesion G protein-coupled receptor G2)
- SLC3A1 (solute carrier family 3 member 1)
- ABCC13 (ATP binding cassette subfamily C member 13 (pseudogene))
- CRYM (crystallin mu)
- MMP24 (matrix metallopeptidase 24)
- TXK (TXK tyrosine kinase)
- NMUR2 (neuromedin U receptor 2)
- CYB5B (cytochrome b5 type B)
- METTL15 (methyltransferase 15, mitochondrial 12S rRNA N4-cytidine)
- LEMD1 (LEM domain containing 1)
- CMTR2 (cap methyltransferase 2)
- ERLN (endoregulin)
- GAL3ST1 (galactose-3-O-sulfotransferase 1)
- TM4SF18 (transmembrane 4 L six family member 18)
- ABCC6 (ATP binding cassette subfamily C member 6)
- WIPF3 (WAS/WASL interacting protein family member 3)
- BCO1 (beta-carotene oxygenase 1)
- BTBD16 (BTB domain containing 16)
- AMN1 (antagonist of mitotic exit network 1 homolog)
- CSF2RA (colony stimulating factor 2 receptor subunit alpha)
- HOXB4 (homeobox B4)
- CCDC85A (coiled-coil domain containing 85A)
- ABCA13 (ATP binding cassette subfamily A member 13)
- CNGA1 (cyclic nucleotide gated channel subunit alpha 1)
- TM4SF4 (transmembrane 4 L six family member 4)
- HSD17B3 (hydroxysteroid 17-beta dehydrogenase 3)
- PAQR7 (progestin and adipoQ receptor family member 7)
- KLHL4 (kelch like family member 4)
- FKSG29 (FKSG29)
- ACSM3 (acyl-CoA synthetase medium chain family member 3)
- CEP126 (centrosomal protein 126)
- BACH1 (BTB domain and CNC homolog 1)
- ADAM28 (ADAM metallopeptidase domain 28)
- LOC100507540
- STN1 (STN1 subunit of CST complex)
- SNCG (synuclein gamma)
- DSCAML1 (DS cell adhesion molecule like 1)
- FCSK (fucose kinase)
- KIR2DL1 (killer cell immunoglobulin like receptor, two Ig domains and long cytoplasmic tail 1)
- LOC284865
- CATSPER1 (cation channel sperm associated 1)
- CARD18 (caspase recruitment domain family member 18)
- TMEM131 (transmembrane protein 131)
- RSPH3 (radial spoke head 3)
- LOC100506125
- SERPINB9P1 (serpin family B member 9 pseudogene 1)
- SPATA6L (spermatogenesis associated 6 like)
- LOC387895
- PARD6B (par-6 family cell polarity regulator beta)
- DSTNP2 (DSTN pseudogene 2)
- TKFC (triokinase and FMN cyclase)
- VXN (vexin)
- RAB10 (RAB10, member RAS oncogene family)
- VNN1 (vanin 1)
- ITGA10 (integrin subunit alpha 10)
- ZMAT1 (zinc finger matrin-type 1)
- CALB2 (calbindin 2)
- ANKRD2 (ankyrin repeat domain 2)
- LINC02901 (long independently transcribed non-coding RNA 2901)

Gene set: KP3 PANCREAS
